Organism: Homo sapiens
Source: Enrichr library PFOCR Pathways 2023
Set type: genes read from a pathway figure of a published paper
Resource: https://pfocr.wikipathways.org/

Genes (9):
BAD, BAX, BCL2, BID, C3, C6, C9, FADD, XIAP

Gene set: PMC7381302 F1
Study: PMC7381302
